Gene group: C-acetyltransferases (CACTT)
Species: Drosophila melanogaster
Database: FlyBase gene groups
Identifier: FBgg0001632
Parent terms: subgroup of Acetyltransferases (ACTT)

Members (5):
Acat2 yip2 Mtpbeta Acat1 Gcat
